Organism: Homo sapiens
Source: Harmonizome dataset COMPARTMENTS Experimental Protein Localization Evidence Scores (part 1 of 2)
Set type: cellular component
Association: protein-cellular component associations by integrating evidence from experimental studies
Measurement: association by data aggregation

Genes (6138):
MAP1B, RRP1, GOLGB1, NASP, HNRNPM, GOLM2, ZFPL1, SRRM1, RPA2, SLTM, CANX, BTF3, GRSF1, BCAP31, NOLC1, GORASP2, RRP1B, SCAF4, KTN1, THRAP3, G3BP2, SON, PDIA3, GOLGA2, KHDRBS1,
TUFM, CARS1, SF3A1, PABPC4, SERBP1, CS, HSPA9, NR1D2, PCNT, SAFB, SMARCC1, HSPD1, USP10, FXR1, CHCHD2, NUDC, HDGF, SNW1, GPKOW, KRI1, HNRNPK, HNRNPC, CALB2, HBP1, GATAD2A,
HDAC1, PDCL3, CFAP410, SARNP, ATP5F1B, CMTM2, DIABLO, BARHL2, KIF4B, KIF4A, PRPF4, TMPO, NOP58, SHMT2, JUN, NCAPH, NONO, TKT, RALY, CAST, GCN1, DTNBP1, HNRNPUL1, KIF11, TMEM87A,
NELFA, RCN2, PRPF19, TPR, TOMM20, NUMA1, GOPC, UTP6, PSMF1, CACYBP, SP1, ZC3H15, CREB1, API5, LGALS1, HSP90B1, ACAT1, DDX21, PRPF40A, RECQL, S100A6, NES, MTA2, ETFA, ETFB,
EIF4G2, EIF4G1, KIF20A, SDF4, PPP1R8, TOMM70, EBNA1BP2, SCAF8, KHSRP, LRPPRC, HP1BP3, APOA4, LRRC59, PHB2, LUC7L3, MCM4, SART1, MDH2, COX20, DDX42, CCN4, RNH1, MRPL45, QRICH1, SEPTIN9,
ST13, RBM12, SOX9, TRAP1, CRYAB, AKAP1, CDK5RAP2, DNMT3A, ARGLU1, CCNT1, RRBP1, PPM1G, ATF7IP, CNTN5, CFAP97, PDS5A, PDS5B, ADPRS, TCOF1, ITGAE, NLRP14, PHACTR3, RAD9A, ERGIC1, GSDMC,
CAMKK2, CAMKK1, LPCAT2, LPCAT1, DLEC1, ALPL, ETHE1, PSMB3, VPS13A, TMEM165, KRR1, ZNF830, SUGCT, DENND2B, ST7, LIF, RPL12, FUBP1, MTARC2, TTC27, OBSCN, SORBS2, PDSS2, FKBP14, BCLAF1,
MAP1S, PCNA, PCNP, ILF2, LMX1A, TGS1, G3BP1, PCSK7, CNRIP1, SKA1, PPP1R13B, JPT2, XRCC1, OPTN, BPNT1, SERPINB5, KLHDC3, RIPK2, PDCL, ACTN1, BEX3, ACTN4, SPDL1, KYAT1, COX5B,
SLC35F4, MMAA, ALG5, RDM1, ZNF655, ZNF384, PC, CFAP157, LGMN, APEH, SLC25A31, RIMKLA, STOM, SMU1, MPHOSPH10, ANAPC2, ANAPC4, PSMD10, EXOSC10, CALU, RFC2, TRIM8, TRIM3, DCXR, THRA,
FMR1, CALCOCO1, CALCOCO2, MRPS9, SOS1, GNMT, SMARCC2, YBX1, YBX3, RIF1, FRYL, HNRNPA0, CTSB, CTSF, EMD, PDPR, TMEM94, UBA3, UBA1, PHF20, GLUL, POGZ, IP6K1, NFKBIE, USP14,
SUPT5H, FXR2, RHBDD3, KLC4, CHCHD3, ZNF519, ZNF514, NDE1, PLPBP, INTS10, TXN2, YWHAE, CHST12, SCO1, BCORL1, DBR1, RUSC1, CAMSAP1, RBM26, RBM27, RBM25, RBM22, EPHA6, LSMEM1, RRM1,
TXNL1, SRSF11, NECTIN3, GFM2, DCTN6, KCMF1, USP36, TEFM, HNRNPR, CLYBL, MAP4, DAAM1, PDHX, AARS1, PPHLN1, FAHD1, UBTF, CDCA2, RELA, ZNF592, ZNF598, GLO1, TTC19, EPG5, WAPL,
PCM1, RTRAF, TUT4, TACO1, PHF3, BMS1, DOCK2, PPP1R14A, OCIAD2, TEKT2, FOS, SEC14L5, IL18, VPS26C, LTA4H, AKR1B1, NUP153, MAPK1, MAPK6, SYAP1, CCDC181, GPRIN2, DDHD2, RAB29, CSRNP2,
BUB3, TMEM131, INPP4B, RPS25, RPS20, RPS21, GLG1, CAGE1, USF3, VHL, CDKN3, KCTD20, APBB2, WDR3, WDR1, ACOD1, ATP6V1E1, DDI2, RFC5, CBX5, ERCC3, ERCC5, PFKM, OXA1L, CKAP5,
PCMT1, SH2D4A, PHAF1, ARG1, ABL1, FASN, HNRNPD, KCNF1, CTBP1, EPS15L1, GART, GARS1, TCIRG1, YRDC, ABTB1, RPS6KB1, POLR3E, POLR3B, POLR3C, GLT1D1, SCRN2, SLC6A14, HMGCS1, CALHM3, ACO2,
TMEM69, IGFALS, PDXDC1, ZNF544, RARS1, PCYT2, PTGES3, CCAR1, C3orf18, TIGD1, TIGD7, NOP14, EPRS1, SCML1, CDHR3, NOP53, ZNF789, CNKSR1, CNKSR3, TBC1D12, CACTIN, TTI2, AHR, LAPTM4A, UHRF2,
KNL1, FAM50A, AAMDC, FHL2, FTH1, KLHL7, SYNE2, UBQLN2, FLNA, PRKCSH, PSMD8, PSMD4, PSMD7, TCEANC, HDAC2, HDAC9, CMC2, HDHD5, CEBPE, ATP2C1, RARG, RSL1D1, NMT1, ODF2L, PLAA,
ZC3H14, RNF111, ZC3H18, DHX9, B2M, NOP2, LRPAP1, MUS81, PLRG1, ADNP, PUM3, SECISBP2L, ZNF3, CDR2L, BRD1, ZSCAN1, VIL1, SUPT20H, SRRM2, ARHGAP28, GALK1, SCAF11, GNA12, OGDH, H3-3A,
LRRC41, LRRC46, FNDC1, PWWP2B, ODAD3, KASH5, CITED2, NANS, CGRRF1, RPA1, REC8, CHMP2B, NCAPG2, FOXP1, YAF2, VCF2, CCDC59, FBXO38, ACBD3, ACBD5, RNF19B, CCDC6, WDHD1, LMNB1, MRPS28,
MRPS22, ZNHIT6, ATP5ME, ME2, CLPP, CLPB, KRT13, MEPCE, KCNC2, COL11A1, FUS, SMARCE1, CLK4, LYSMD3, SPATA32, PRP4K, ZNF470, KPNA5, FRS3, B4GALT1, PPP2R1B, HSPB1, TAF7, TAF5, TAF1,
TSPAN33, PDCD5, HDLBP, ARFGEF1, KARS1, PDCD11, ATP5IF1, VAPB, VAPA, CFAP95, PRPF8, BAG2, BAG3, NAP1L1, USO1, TARBP1, PSPC1, PTPA, TBC1D23, AK1, TBCB, SLC24A1, EXOSC9, NOC2L, IFI16,
LRRFIP1, TFIP11, SUN2, H3C10, USP22, CARD8, PARN, DDX5, DDX1, ZNF217, IPO5, NIFK, RAD21, JPH4, SLITRK3, TST, ARMCX3, FUT8, SFN, NOP56, LTAP1, PIN1, ZC3H4, NUP88, APOL6,
LCP1, TESK2, PKM, H3-4, CEP170, NCAPG, MIS18A, CD81, BNIP3L, HARS2, PTBP1, CACNA2D3, LONP1, RCC1, GRAP2, NDUFAF1, NDUFAF2, MAVS, FOXP3, DNAJB4, EVC, TJAP1, UQCRQ, PTPN1, C10orf95,
AKAP8L, PSMA5, SYNRG, UBR2, ZNF821, LRIG3, ZNF317, TEX35, GSTP1, FAM114A2, AHSA1, TOMM6, MCRS1, TGM2, EIF3I, EIF3E, EIF3F, MKKS, DIDO1, POLR1F, PPP1R37, RBM8A, TTF1, ANXA1, ANXA3,
PYGL, PGM2, CDC27, CDC26, BICRAL, SLC38A10, ESF1, ZC3HAV1L, TARDBP, IFT54, MMP15, CDAN1, TSC1, AMACR, CALD1, CSTF2, SYMPK, UCHL1, FLNB, ICA1L, TXN, EPS15, PRCC, ACAP2, LPP,
GALNT2, WDR27, IGF2BP2, KIF1C, NSFL1C, R3HCC1, BOD1L1, PJVK, ASMTL, UPF3B, XPO5, SESN2, MSL1, TBL3, PDE8A, MED8, AFP, TET2, PRDX4, PRDX1, AXIN2, ACADM, ACAD9, SMARCB1, FXYD5,
TSC2, RCN1, OGFOD2, RASGRF1, POLR1A, ECHS1, SUGP1, EEF1AKMT3, PFKFB3, SETD5, RRM2B, TP53, RBFOX2, FBXL4, PITRM1, TOMM22, ERAP2, IDH3B, FLOT2, SERHL2, BSDC1, EXOC7, EXOC4, SSH3, ZNF766,
ANKRD40, RBM33, RBM38, MCMBP, SLC10A3, FAM9B, SPAG9, POFUT3, TMEM132C, TMEM39A, HIC2, ZNF263, MRM2, IBTK, RAD51, INTS6, INTS4, INTS8, MPP3, SPTB, SURF2, SURF6, CCDC136, VPS50, MAP2K4,
BDNF, KDM5D, GYS1, ETV4, IKZF3, CPLANE2, CDR2, LUZP1, GOLIM4, THSD1, DPYSL2, TMC3, MLF2, CFLAR, RSPH3, LARP4B, KIAA1191, VCP, PBX1, MRPL28, CHD1L, TSHZ1, DGLUCY, CTPS1, WRAP53,
CEP126, TTC1, MCPH1, GRPEL1, BRF2, RRP15, CMTR1, ERC1, CDK16, GINM1, TBC1D4, SPEN, GNAS, PTCD3, UBE2I, WWC1, RNF6, RNF2, LARP4, LMLN, ZNF695, RUVBL1, TIMMDC1, ZNF347, NUDT15,
LGI3, TBC1D22B, NKTR, BRCA2, SUSD6, GTPBP4, GTPBP8, PLK4, POLQ, SMS, PCGF5, MAGED1, STC2, SGTA, TRIM46, TRIM42, HMGN3, CPSF6, GCC1, ZNF354B, WWTR1, SGO2, GABPA, TIMM9, KCNE5,
ADAMTS20, CIC, MTA1, BACH1, RPS6KA2, CD74, NQO1, CANT1, IGF2BP3, TDRKH, PER3, RPUSD3, CTDP1, FSCN1, NLRP10, SMCR8, ZSCAN20, ABHD14A, ASCC3, TACC1, TACC3, KIF20B, MKI67, RPL35, RPL30,
ATF1, ATF2, GPI, SNRNP27, SAMM50, WRNIP1, EPS8, DNTTIP2, GADL1, HAS3, NAA16, UBE2C, EIF5, MKX, HIBADH, ADGB, HDIP1, KATNIP, TNFAIP1, ANKRD34A, ARHGEF10, PRMT2IP, RBM6, RBM5, COA3,
FBLN1, TOP6BL, ZNF185, MRE11, BORCS5, ALPK2, FLII, ARHGAP11A, SFXN3, CCT8, DLAT, FABP2, SEC61B, DOCK3, EP300, PPP4R3A, MED12, EIF5A, RAF1, CLCC1, HEXIM1, DRAP1, ZNF48, CDC45, RCCD1,
NUDT6, MEF2D, RPLP1, PQBP1, LRCH3, GARIN2, OGG1, FAM174C, FASTKD4, RNF44, NCOR2, NCOR1, CCN2, HADHA, FAM3C, MICOS10, SHC2, PSMC6, MARCHF7, ZNF800, NME8, MATR3, MCM7, MCM6, MCM2,
TMF1, WTAP, C8orf48, P4HA2, P4HA1, MRPL50, NF2, ATXN2, SYNJ2BP, KPTN, NIBAN2, SNRPA1, USF1, TBX19, CCNB1, LIMA1, TCF7L2, DDO, CASP8, AKT3, SPACA9, LINC02693, HROB, BLZF1, TNKS,
PDLIM7, PDLIM3, BKGD, QKI, PPFIA1, RTN4, HGS, RAMAC, KIAA1671, RPAP3, OSBP, FIRRM, CRBN, SPATA31F1, SRFBP1, HOMER3, BTD, ATXN2L, YOD1, PRMT5, THAP11, FLYWCH1, ADA, H2AC8, CELF1,
PLCG1, GNL2, MTDH, SLC46A1, ZNF200, PASK, GLYR1, PALB2, NSMAF, BPGM, CEP63, MRPL41, TSPOAP1, SLC26A8, TRIP4, ARFGAP2, NPM1, ESS2, BYSL, VWA5B1, BNIP3, EGFR, WDR81, USP25, USP24,
ADAMTS1, ARHGEF1, TERF2IP, C1orf56, ZNF507, RACGAP1, ZBTB2, CUL4B, IMMT, SLC60A2, MAPRE1, RNF216, ENAH, MED24, SEPTIN2, YARS1, ALDH4A1, HMGXB3, LAX1, ZCCHC8, ZCCHC7, TUT7, CHADL, ARID3B, AKT1S1,
PLEC, FNBP1, FNBP4, APOOL, NR3C1, RBM10, RBM17, RBM15, MVP, CYB5R3, RBBP6, SOX6, TGOLN2, ARHGEF40, STAU2, CRTC2, CD2, RPL22L1, GOLGA1, GOLGA3, GOLGA4, GOLGA5, ZNF287, RAD23B, RCOR1,
LDHB, DNM1L, AIP, LRGUK, XPNPEP1, EIF2B2, EIF2B3, MYBL1, MYBL2, SRPX2, SRSF7, SRSF6, TIPARP, PLPP4, ZNF326, PIGY, ATG2B, SWT1, CRYZ, AKAP4, AKAP8, AKAP9, DNAJC8, DNAJC2, MECP2,
CDK5RAP3, BAD, NUCLEOLIN, NCSTN, ARHGDIA, TANC2, SHC1, AHNAK, FRMD5, FRMD6, DPF2, GPALPP1, GMEB1, DIPK1A, ZRANB3, ZRANB2, AAK1, SNRPA, PRKAG2, ZDHHC18, DNAI1, HINT1, MOSPD3, HDX, ARFGAP1,
U2AF1, U2AF2, ACTL9, TXLNG, RALGPS2, MIER1, PPP2R5D, PPP2R5E, CAPN14, SYNJ2, CDX2, OAS3, POMP, RPS10, RPS14, PTPRE, IFT20, GAPVD1, DMPK, RC3H1, WDR37, WDR31, MBD4, REXO1, SLC25A13,
CCDC15, ZNF280A, COX6B1, IRF9, ZBTB11, SERTAD2, SERTAD4, BID, PPP1R42, PARK7, FOSL2, IDH3A, VIM, FBXO44, AGA, CSDE1, COL1A1, NSDHL, SUB1, CLGN, FCER2, MEOX1, HSP90AB1, POLR2F, POLR2A,
ITFG1, SIN3A, TAB3, TAB1, ANKIB1, AMPH, SIM2, ICE2, PRKCA, PPIL2, YJU2, RPL14, TOMM34, RPL10, RPL19, GPATCH1, MORF4L2, TBL1XR1, PI4K2B, UBXN7, ANLN, SSBP1, SF3A3, ZNF23, RANBP3,
CAPRIN1, SLC9A5, PLCB3, COG6, PAK1IP1, MNAT1, CREB3L1, DUS2, IWS1, OSCP1, RNF20, MARS1, CNOT3, RNMT, CCDC124, DTYMK, TCF20, PSME3, MTFR1L, CDKN2A, CYP4V2, ZNF862, GSR, XRN2, PABPC1,
KIAA0586, PCK2, THOC1, WIPF2, RBM48, PPM1K, GINS3, AP3B2, SPAG7, NFKBIA, NUCB2, IL1R2, CDC50A, SAMD15, FMR1NB, DDX18, ARMC10, TERB2, COPE, PM20D2, GPR132, HAL, RESF1, LRRC71, RAI14,
PNPLA1, SFPQ, WBP11, TMEM115, MYO18A, WDR93, SOAT1, SMC5, LTV1, TXNRD1, MCM3, CCDC47, CCDC40, COASY, CDKL5, CDKL3, PCMTD1, CARMIL1, TOR1AIP1, KIFAP3, LAMTOR1, STRN3, GPSM2, ANAPC16, ANAPC11,
PILRB, HADH, KGD4, MRPS30, TAF15, FH, NKAP, CSK, CLOCK, KAT6A, TYW3, SPATA20, SCAMP2, GOLM1, HSP90AA1, RAB3C, PDCD6IP, ACTL6B, HSPA6, HSPA5, LIFR, KHDC4, CEP89, SRPK1, SRPK2,
PES1, TMEM44, GCA, NUTF2, PRPF40B, SEPHS1, PAPOLA, ZSCAN30, CYP51A1, FSAF1, IARS2, USP47, RPS6, RPS8, RPL24, ATG7, ZMYM3, GTF2I, LPIN2, NUP35, SLC1A5, MIPEP, CREBBP, SF3B1, SF3B2,
NSMCE4A, CWC25, CFAP119, UQCC4, RGP1, KRT80, CCDC137, TECR, UFL1, CNP, AHNAK2, RSBN1L, OTUD5, OTUD3, SPIB, RAD17, PLEKHA3, UBN2, CC2D1A, STUB1, CAPN1, SEPTIN12, PRRC2C, CDV3, BCL11A,
FKBP4, FKBP3, C9orf78, BRIX1, ARID1A, SUDS3, MRTFB, EIF4H, EFNB1, PI4KB, OXSR1, SND1, RPL10L, USP2, PSPH, MYO5C, GBP5, KNOP1, STAT1, HTATSF1, ALDOA, ALDOB, ZNF70, ZNF76, CPS1,
SPATS2, PHF20L1, NSRP1, ITGA3, ITGA5, ITGA7, UFSP2, INKA2, ITGAX, ITGAV, SLC36A4, RLF, CRTAP, CPEB4, SRBD1, OPA3, AAAS, SAGE1, AAGAB, ZNF112, PRKAR2B, ITGA2B, PHACTR4, PHACTR2, OGFR,
TIMM44, ERGIC2, ERGIC3, SPG21, GSDMA, DLGAP5, FBXL14, OIP5, PTPN18, PTPN12, PTPN14, LYAR, TRAPPC6B, FOXS1, CHMP7, CHMP5, TDG, LRRC27, CIP2A, LRRC23, MPDU1, LRRC20, FBXL9P, LPCAT4, LPCAT3,
TAGLN, CCDC174, CCDC175, BBOF1, EBP, SEC61A1, RAB3GAP2, RAB3GAP1, SGSM3, KDM1A, KDM1B, BTG2, BTG1, SRD5A3, GGA1, GGA2, FHOD1, PSMB7, PSMB5, PSMB4, PSMB2, TRIML2, NACC1, SH3KBP1, EVI2B,
FOXN2, SNAP91, PIMREG, CIBAR1, SYCE1, TP53I3, RALBP1, ZNF839, LRIF1, SLC17A9, SLC17A5, ITCH, COBLL1, HOXB13, IFT81, PPP3CA, GPATCH2, MTCH2, MTARC1, BRIP1, TTC28, TTC24, TTC23, ENO3, SRRD,
MCL1, SORBS1, SORBS3, ODC1, FKBP15, FKBP11, FBXO11, CCDC71, STEEP1, RADX, RMI2, UNC5C, CCP110, SDR42E1, ALOX12B, EPB41L5, ACSS2, GSDME, LRRN1, ZBTB7B, DKK1, C14orf119, DNPH1, UFD1, ILF3,
DENND2D, PPP1R26, NGLY1, ZCCHC24, OTULIN, ANKS1A, ADAM17, U2AF1L4, NDEL1, SP140L, TC2N, FAM151B, FAM151A, CDC34, CDC37, PGLS, CCNA2, DYNC1I2, SKA3, SKA2, PPP1R13L, PYY, LAMB1, LAMB3, LAMB2,
MPHOSPH9, MPHOSPH8, MPHOSPH6, ASTN2, MGA, ADSS2, SAMD4A, SAMD4B, ZW10, RSRC1, RSRC2, ARHGAP40, NUP107, CDC42EP3, CDC42EP2, CDC42EP1, CDC42EP4, ABI1, TESC, IL24, TIMP1, CLINT1, ADCY6, ADCY3, ADCY9,
CLBA1, XRCC5, XRCC4, XRCC6, MEIS3, MEIS2, MEIS1, C20orf96, ELAC2, MACROH2A2, ADCY10, BHMT, MCCC1, ACACB, ZDHHC3, LHPP, GLT8D1, REG1A, REG1B, OSR1, BCL6, BCL3, NPEPL1, CLMN, MTM1,
SERPINB8, SERPINB1, SERPINB3, FAM76B, EXD3, EXD2, ELP5, ELP2, SPRYD4, SPRYD7, KLHDC4, KLHDC1, HDDC2, HDDC3, SPATA12, C11ORF48, CSTPP1, HFE, KCNJ5-AS1, ZNF213, GPR142, RIN2, MMS19, ZNF419, ZNF415,
GLIPR2, ZNRD2, POU4F3, ACTN2, EZR, HEMK2, ABLIM1, GPR157, ARB2A, GSTZ1, SPART, NAPEPLD, CRYZL1, NAT9, TMEM258, LYSET, SIPA1L2, SLC35F2, MPC1, TSPAN12, TSPAN14, TSPAN15, TMUB1, SYNCRIP, MMAB,
ALG8, PDXK, ALG2, TRAPPC14, KLHL17, KLHL18, SLK, MEAF6, NOTCH3, DYNLT2B, RAPGEF1, RAPGEF3, SNRPD3, SNRPD2, NMBR, IFT43, IFT46, PIERCE1, CAPS2, ADIPOR2, MARK4, MARK3, IGBP1, TPD52L2, TPD52L1,
EFCAB11, EFCAB13, EFCAB14, WDR13, WDR12, WDR17, WDR18, FAM204A, USP9X, SPMIP3, NKX6-1, KCTD10, KCTD17, KCTD18, H6PD, SLC25A30, CHMP6, EEIG2, EEIG1, AGPS, C8orf33, CFAP418, SSRP1, C3orf62, GPC2,
GPC5, GPC6, NSD2, ALDH3A1, EDC4, ATXN3L, MYO19, ANAPC5, ANAPC7, PSMD14, PSMD13, PSMD12, RTF2, NMI, LEUTX, MOB2, NHSL3, CHPF, DHX29, ZFHX4, DENND10, RAB27B, PABIR2, CYP2D6, DHX40,
TRIM2, TRIM5, TRIM7, PPA2, NUP62, SIPA1, RMND1, CCDC171, NFYB, NLE1, SKIL, CYTH1, CYTH3, DPH3, SPAST, PAH, TAF4B, DCT, TRPT1, ARCN1, AEN, CEP128, EIF4EBP1, YBEY, INTS11,
RILPL1, RILPL2, C16orf46, LYPD5, RGS5, RGS7, FSD1L, CDK2AP2, MRPS7, MRPS5, IFI30, FAT3, LSM6, AKR7A2, MARCHF10, PLCD3, PLCD1, H1-4, H1-2, SOS2, CAB39, BCL2L14, BCL2L13, BCL2L12, GTF2H1,
ALDH1B1, RYK, BLOC1S6, SLC38A5, SLC38A7, SLC38A6, SLC38A9, NCOA3, NCOA6, NCOA7, NCOA5, CISH, SREK1, ERG, CBLL1, ERH, RTL5, DEXI, IDI1, IPMK, UBXN10, UBXN11, FCHSD1, FCHSD2, HIGD2B,
MESD, OSTM1, FANCG, FANCE, FANCL, ADGRD1, HOXA3, HOXA2, CIAO3, MTX1, LIAS, ATP10D, CDPF1, WWP1, TPI1, CTSH, CTSA, CTSV, AFF4, UBA5, PWP2, PWP1, PHF23, RPAIN, PNO1,
GPR61, RPAP2, POGK, SDS, PRUNE2, IP6K2, ACOT13, NFKBID, BLTP2, DLX5, GATAD1, PDGFC, VAV1, TP63, PYGO1, PYGO2, FERMT2, DNAAF10, WDR91, SYNGR2, USP6NL, USP11, USP15, USP18, INPP1,
UBAC2, UBAC1, RHBDD2, RPL7A, CHCHD7, CHCHD5, ZNF512, ZNF510, ZNF516, HNMT, TMTC2, TSPYL4, TSPYL2, XIRP1, VWF, GARRE1, B4GALNT4, C18orf32, FOXP4, NRP1, STRAP, UBL4A, SIGLEC10, KIFC2, KIFC1,
PROS1, NCKAP5L, TNKS2, HS6ST1, HS6ST2, AGAP2, YWHAH, YWHAB, YWHAG, FCRLB, CHST11, CHST10, ROCK2, LRRC7, MORN4, PLD1, PLD2, RRP8, DOCK1, ZNF75D, ACSBG2, TNFRSF12A, SCNN1D, TSLIG3B, SCUBE2,
SMIM14, PPIG, PPID, PPIB, FGF1, DCPS, PTHLH, THEMIS2, TPPP3, PIR, ANKRD52, ANKRD50, KBTBD7, KBTBD4, KBTBD2, FAM91A1, RBM23, RBM28, ARL3, ARL2, ARL6, RRM2, TSR3, TSR2, NECTIN1,
PIDD1, RWDD2A, SLC4A7, SLC4A3, SLC4A2, DCTN2, DCTN3, KNTC1, BROX, MXRA7, IGSF3, ITGB2, ITGB5, ITGB7, ITGB8, SLC37A1, KCNA10, NRDE2, MAP3K20, ALDH5A1, SPTY2D1, TCTA, CASD1, RNASEH2A, RNASEH2B,
NEIL1, AHI1, C1QBP, RAD54L, ABCB1, ABCB7, ABCB6, ABCB8, SNRNP200, GADD45B, ZYG11B, ZNF276, ZNF275, ZNF274, CTXN1, MAML2, MAML1, HERC3, HERC6, PRR33, SHFL, MKNK2, OSBP2, LRP4, STIM1,
STIM2, MAP2, MAP7, CAMLG, PTPN23, SERPINI1, FANK1, C6orf132, EBPL, TOM1L2, ANKMY1, ANKMY2, MYCBP2, TBX2, SUPT4H1, EED, MAPKAPK5, MAPKAPK2, SAMD9, LRRC14, LRRC10, EXOC3-AS1, SGF29, CCDC106, TTC21B,
SPATA9, AP5Z1, AFG2A, NTMT2, FGFR1OP2, ARFRP1, KDM2A, TRAPPC9, TRAPPC8, TRAPPC1, TRAPPC3, TRAPPC4, TSLIG2, WDCP, C2orf42, FOXM1, GDAP2, GDAP1, ILDR2, NADSYN1, GATD1, CDCA7, CDCA5, CDCA8, RSF1,
SPRED1, SPRED2, RELB, KLK5, ZNF846, COPS8, COPS2, COPS6, COPS4, COPS5, ZNF593, ZNF599, FDFT1, FAM135A, IGF2, FBXL20, SSB, TEX15, THYN1, NTF3, UGDH, TSEN54, CXADR, SLC75A1, GALNS,
TTC17, TTC13, EPGN, SLC31A2, ZFP90, EGR1, DALRD3, INF2, PROK1, PTDSS1, PTDSS2, CNTD1, ZEB1, OBSL1, FBXO45, FBXO43, FBXO42, SFRP5, KIAA1217, CEMIP, EPCAM, COL6A1, WBP1, TCEAL9, WBP4,
KLK10, MORF4, C8orf82, LRRK1, MRPL10, MRPL17, MRPL18, SNCG, SNCB, RNF126, RNF125, RNF121, GPN3, NBN, NFKB1, NFKB2, SIAH1, PDZRN3, DDX24, TWSG1, P2RX4, HSPBP1, RMDN2, RMDN3, DENND1C,
DENND1B, DENND1A, DIS3, BAP1, ZCCHC10, RTL4, FBH1, FBXW10B, PTGR1, IFRD1, CEP112, BPNT2, FZD10, CHKB, MRI1, MAPK1IP1L, DST, DSE, PDAP1, SLC22A23, ZNF83, ZNF81, SCARF2, TRPC4AP, CCDC77,
IMMP2L, NFATC2, NFATC4, GFER, CYP26B1, SRRT, VPS53, PVR, FAM219B, NRIP1, CDKN2AIP, OCIAD1, SH3GLB1, CHERP, HELQ, MYADM, TEKT5, KIAA0753, SAFB2, SEC14L1, UPF1, KRT6B, IL13, IL15, EFHD2,
ABHD12B, ZDHHC20, ZDHHC23, MS4A8, ZNF140, DNTT, ZNF146, MAGOH, SOD1, PKIG, NIT2, TYSND1, KANSL1L, LIAT1, ZFTRAF1, NUP155, MAPK3, THNSL1, ZC3HC1, SYNPO, ALMS1, ATRNL1, MBTD1, CTCF, HSCB,
ZNF426, ZNF428, CCDC186, NEDD8, P2RY11, SFR1, DAB2, WNT7A, CSRNP1, COX6C, BUB1, OGT, TMEM134, TMEM138, C19orf44, XK, ANKFN1, COQ5, FCHO1, PNPO, LIMCH1, CLDND1, RIC8B, PHF8, WWC2,
PHF6, PHF7, PHF2, RABAC1, C2CD4B, RPS26, RPS24, RPS23, RPS28, RPS29, ATRX, CHMP1A, PREB, PREP, C22orf46P, TTC9C, NOSIP, ENTPD5, ENTPD1, SNAPC5, TNFRSF10A, ZFP14, PROCR, KIF3B, KIF3C,
STAMBP, CGB8, CGB7, CGB2, EMP2, TMSB4X, SVBP, CCDC22, CCDC24, KCTD21, CIAO2B, CEBPZ, APBB3, BCLAF3, WDR7, WDR6, WDR4, DIAPH3, SNX33, SNX32, TRIM52, CCNDBP1, HSD17B1, ALDH3B1, PSKH1,
PEBP1, CEP192, TNFRSF21, PROSER2, HTATIP2, SLX4IP, SLC29A2, SLC29A1, GNL3L, RFC4, RFC1, CBX8, CBX7, CBX6, CBX4, CBX3, CBX2, CBX1, ACADSB, DNAJC15, SHOC2, ERCC1, ERCC2, ERCC4, KDF1,
MRPS15, MRPS14, MRPS11, MRPS10, TMEM131L, PFKL, PRIMPOL, THOP1, CLEC4G, CLEC4E, SSR1, SSR3, CTTNBP2NL, KLHDC10, FASTK, B9D1, PAGE1, RPP25L, MBP, PLAAT1, CKAP4, BCL2L1, NEGR1, FAM193B, AFAP1L1,
SLAIN2, CPA2, CPA4, CLMB, ARG2, ABL2, BAIAP2L1, PLGRKT, TADA1, TADA3, CD55, SRP54, KDM8, SRA1, SPATA2, SPATA7, SPATA6, PTRH2, CTBP2, MFSD11, GTF3C1, MFSD12, CD99L2, GAR1, FRAT2,
SIGIRR, MTIF3, MTIF2, MIDEAS, AKNAD1, FAM20C, AGGF1, EEA1, NIPAL3, CHID1, AHCTF1, ARL2BP, CHM, RINT1, SERINC1, AJM1, KXD1, NPFFR2, ABTB2, CIPC, TRADD, RPS6KB2, BUD13, OTUB1, NPTN,
DCAF7, DCAF4, CNTNAP1, POLR3F, POLR3G, POLR3K, POLR3H, DNMT1, MTPAP, FOXJ2, CDK11A, SCRN3, SCRN1, TMEM205, KIAA1328, MPND, OAZ2, OAZ1, DVL2, DVL3, EEF1D, IL20RA, RPL8, RPL9, RPL4,
RPL5, RPL3, FEN1, SCD, TMEM65, TMEM68, UGT8, PAXBP1, ZNF628, ZNF622, APAF1, BRWD3, ACVR1, HOOK2, HOOK3, OARD1, ZSCAN12, ZSCAN16, ENOX2, WDR41, WDR47, PTF1A, C5orf22, C5orf24, MKRN1,
ACO1, MKRN3, MKRN2, C1orf159, CFAP107, LHFPL2, KIF21A, PRKD1, PRKD3, ITM2B, KLF7, KLF5, KLF4, KLF9, MCTS1, REST, SFSWAP, POU1F1, VPS25, ADNP2, ZNF540, ZNF543, MAP3K19, ZNF549, VPS29,
RARB, NMT2, PHGDH, CEP15, TIGD4, KIAA1958, MRPS18C, MTREX, AMOTL1, DNAJC17, DNAJC13, DNAJC11, DNAJC18, EDF1, SUPT16H, SCML2, IER3IP1, KIAA0319L, EVX2, PRAMEF12, EME1, PCNX4, PCNX2, METRN, HARS1,
FIS1, ZMIZ2, RNFT1, ELOF1, MFHAS1, DHX15, DGCR8, ZNF782, ZNF787, ZNF786, RPP40, SMIM20, RHOT2, PGS1, UBE3B, UBE3C, UBE3A, MTFR1, MTFR2, GLOD5, GLOD4, GCH1, CNKSR2, TBC1D19, TBC1D13,
TBC1D16, TBC1D15, AUTS2, ELP1, ZBED4, DKC1, MXI1, SCFD1, FAM222A, FAM222B, MEN1, OTUD7A, OTUD7B, TTI1, QSOX2, QNG1, KIF9, LAPTM4B, ESYT2, IFI44, EVA1B, EVA1C, PALM, LAYN, GPBP1,
ANKRD13C-DT, DSCC1, PRSS8, RB1, MAT2A, PXMP4, COPS9, KLRB1, GUCY1B1, BTNL8, RACK1, FHL1, PAWR, RAD51B, COL21A1, TYMSOS, KCNS3, TP53BP1, ARHGAP42, DARS1, GLRX5, GLRX2, GLRX3, PIH1D2, PIH1D1,
S100A11, S100A10, S100A13, S100A12, S100A16, KLHL8, MAMDC4, TCTN3, TCTN1, SYNE1, OTC, UBQLN1, UBQLN4, DAPK1, ULK4, TNR, STK11, SV2A, GRB14, HSD17B13, BMAL1, HEATR5B, ARNT2, MYBBP1A, EFCAB7,
RAD51AP1, PSMD5, PSMD1, PSMD3, PSMD2, COPS7B, SPIRE1, DKK3, SPIRE2, RABGGTA, KDM7A, ADCY7, CEP350, YEATS2, RAD54L2, GANC, HDAC5, HDAC7, TMEM161A, KIAA1549L, CDT1, TRAPPC11, TRAPPC13, CST6, CSTA,
CMC4, SRCAP, CEBPB, CEBPG, CRNN, TOMM40, EPB41L4B, CERS6, CERS5, CERS2, CERS3, TFB2M, MAN1A1, MAN1A2, PRDM4, IKBKG, SYNC, MGME1, ZFAND2B, MAN2A1, SYN1, DDX60, C18orf63, MALT1, DNAH14,
AHDC1, EDN1, EDN2, UBE2L6, PREX1, NOL4L, STON2, RGS14, RGS10, UTP3, SAMTOR, TEX47, VANGL1, ANKAR, BTN2A2, TTLL12, PLAU, PLAT, PMM1, ZNF701, ZNF707, DHX8, XPC, NSL1, DENND4B,
PHLDA2, TIPRL, SMAD7, GOLPH3L, SMAD1, ERICH1, TCEA2, TCEA1, CUEDC1, CUEDC2, PNN, CNPY3, APP, RFX7, RFX3, APC, TMEM179B, TARS2, IGFBP7, CLIC4, CLIC3, ZNF7, ZNF2, ZNF8, CDC5L,
SBDS, NSUN5, NSUN6, BRDT, BRD8, BRD9, BRD4, ZSCAN9, ZSCAN2, DNAJB12, DNAJB14, VILL, ATOSA, ATOSB, CFAP36, AKIRIN1, ASAP1, ASAP2, CSNK1G2, OLR1, SRRM3, TM2D2, TM2D3, OGFRL1, RSBN1,
ARHGAP23, ARHGAP22, ARHGAP26, ARHGAP29, RBFA, C14orf93, IL4R, DYNC1LI1, EFHC1, ABCG1, PKD2, ZNF133, ZNF134, KCNK6, SH3BGR, VWDE, MFGE8, DAZL, GTF2F2, ALPK1, MAU2, UBFD1, BIN1, TFG, CTNNBIP1,
KIAA1549, LRRC40, LRRC42, LRRC47, FNDC9, PWWP2A, DRC12, CCDC150, PCED1A, CNTROB, PALM3, MANSC1, FCF1, ATP6V0A4, ATP6V0A1, ATP6V0A2, ATP5F1A, PODXL2, LLGL1, NANP, LMNA, BDH1, SPG11, MARCKS, TMEM109,
SLC38A12, STAT6, COIL, CCM2, HLTF, KRT2, KRT7, KRT8, DACT1, DACT2, TMCC1, TMCC3, SPTBN1, TFAP2A, TFAP2C, TFAP2B, SAMHD1, CRABP2, CHMP2A, RREB1, PHC1, PHC3, PHC2, ZNF367, GRK3,
THAP12, VAX1, GP1BA, ALDH18A1, GLB1, PYCARD, EIF5A2, UBE2D4, UBE2D2, UBE2D1, EDNRA, EDNRB, SAP130, APOB, APOO, VCF1, CCDC50, CCDC51, WASHC3, CCDC57, MIX23, NUFIP2, NUFIP1, FBXO34, FBXO33,
MBOAT2, ALAS1, KIAA0513, CDCA7L, APBA2, MORC2, MORC4, GPATCH2L, RAI1, LGALS3BP, TTBK2, ZNFX1, MAGEF1, HYLS1, DFFA, MRPL42, MRPL40, MRPL47, MRPL44, TRIP6, NEK4, NEK2, NEK8, NEK9, DHPS,
CCDC8, STBD1, LAGE3, STAB2, TRMT2A, IMPACT, AURKA, AURKB, ACADVL, CHN1, AXL, CAV1, SKAP2, SKAP1, MRPS26, MRPS25, MRPS23, ZHX2, MEMO1, PHOSPHO2, ZNHIT3, ZNHIT1, STK11IP, NFS1, FBXL3,
DEK, MANEA, LRP5L, GBA2, ESAM, ERMN, DMAC2L, ATP5PF, ATP5PD, ATP5PO, MPZL3, MPZL1, MAGEA11, MET, NHERF1, CLP1, DTWD2, DTWD1, CPD, CPE, CPQ, HHIP, KRT18, ZFP69B, TM9SF3,
SPATS2L, NGFR, ACAA2, SUFU, PLA2G4A, CMTM3, CMTM1, CMTM6, CMTM4, NDUFA12, NDUFA13, SIPA1L3, ALDH1L2, GNG2, RASGEF1A, SMYD4, TRDMT1, CLK2, CLK3, TMEM150A, MTO1, ACVR2B, LYSMD4, OMG, C11orf68,
JHY, HSF1, KPNA6, KPNA3, KPNA2, KPNA1, B4GALT3, SULT2B1, MTCL2, DOHH, CHAC2, ZMYND10, ZMYND11, ZMYND19, KRTAP25-1, PBXIP1, LIG4, NAV3, NAV2, LIG1, LIG3, MRM3, ZKSCAN1, ZKSCAN8, TMEM182,
TMEM181, SLC68A1, TMEM187, TMEM186, TAF6, TAF4, HMOX1, HMOX2, FNIP2, PSMA3, PDCD7, PDCD4, PRUNE1, RIOX2, ARFGEF2, RPIA, ITPRID2, MACO1, TMEM53, ZNF674, ZNF672, ZNF670, SNN, ACLY, MGST2,
MGST1, LSR, LSS, PRSS54, LIN28A, FOXO1, ARL11, ANGEL2, DHRS7B, MANBAL, EIF4E2, WDR70, WDR75, WDR74, WDR77, PRPF3, PRPF6, PCF11, ZFP69, ZFP64, ZFP62, C5orf15, CZIB, CALML5, CALML4,
CREM, PDGFRB, RELCH, FAM234B, PCIF1, NDOR1, AGRN, RABL3, PACRGL, RUFY1, RUFY3, RUFY2, TRIM24, TRIM25, TRIM21, TRIM22, PPDPF, DNAJC28, BAG1, UTP11, ATXN10, RAP1GAP2, ECM1, NAP1L4, NAP1L5,
ABHD2, ABHD3, ABHD5, TWF1, AKAP11, GTF3A, AGO4, FAM120B, FAM120A, MAPK12, FZD3, ASH1L, PICK1, MRTO4, LPXN, NUP43, ZNF654, TARBP2, PPCS, TBC1D20, ZNF382, C1RL, WDFY3, ANKRD37, SLF1,
ANKRD39, MECR, AK9, TBCC, TBCA, BCKDK, EXOSC1, EXOSC7, EXOSC4, TULP3, INCENP, SKP2, SKP1, LRRFIP2, SUN3, SEC11C, OMA1, PCYT1A, C5AR1, PRRX1, TNRC6A, CARD6, ERP29, ARHGEF2, ADIRF,
BMP2K, MAEA, CACFD1, FAM53A, AHCY, PARL, DDX6, ZNF211, SLC7A5, SLC9B2, IPO8, IPO9, IPO4, STOX1, SHLD1, GABPB2, GABPB1, PAQR7, FADS3, CMPK1, CMPK2, PLOD1, ALDH6A1, NR2E1, DUS4L,
JPH1, TYK2, SLITRK5, PAPPA, PIK3C2A, LDAH, CEP70, CEP72, TANK, DLG3, SMG9, GREB1L, PELO, POTEJ, POTEI, POTEF, ARMCX6, ARMCX5, ARMCX4, CGGBP1, SF1, VPS9D1, PAFAH1B1, PAFAH1B2, STARD13,
STARD9, BLVRB, CERCAM, SHLD2, NAE1, TBCEL, PUS1, PUS3, ETS1, CHRM1, GLRX, MMP9, MMP2, TRAPPC2L, NGDN, IRF2BP2, IRF2BP1, IRF2BPL, USP38, USP31, SHMT1, USP37, PPFIBP1, KIF26B, SAAL1,
BLTP3A, UBAP2L, TNRC18, REV1, CTNND1, ZNF532, QSER1, SMOX, NPAS3, NPAS2, AP4E1, SNRNP40, PURB, C18orf54, CCDC28A, FSTL5, FSTL3, FSTL1, GSK3A, GSK3B, MSTO1, ZBTB1, AKR1A1, RNF220, MED31,
CASC3, HECW2, FGF13, TFAM, TMX4, TMX1, DAZAP1, CDC42SE2, APRT, LACTB, PUM2, RAD1, ZC3H8, ZC3H3, CIAO2A, ERAL1, APOL2, APOL1, DDX10, RPP14, URGCP, SMAGP, XYLT2, C4orf33, PDE5A,
ITPK1, COMTD1, MXD1, ASL, LAMP2, DUT, RPRD1A, CIAO1, PARP4, TRPM4, TRPM7, TRPM2, PARP1, EPN2, BCAS4, CD83, CD82, ZBED5, ZBED8, SCAND3, GALNT11, GALNT18, LIMK1, AFG3L2, KIAA0825

Set: intracellular part
Any constituent part of the living contents of a cell; the matter contained within (but not including) the plasma membrane, usually taken to exclude large vacuoles and masses of secretory or ingested material. In eukaryotes it includes the nucleus and cytoplasm. (Gene Ontology, GO_0044424)
